GO term: pyruvate dehydrogenase complex
Species: Aspergillus nidulans FGSC A4
Database: Gene Ontology annotations
Description: A multi-enzyme complex that catalyzes the oxidative decarboxylation of pyruvate to form acetyl-CoA. The complex comprises multiple copies of three enzymes referred to as E1, E2 and E3: pyruvate dehydrogenase (E1, which may be a homodimer or a heterotetramer of two alpha and two beta subunits, depending on species), dihydrolipoamide S-acetyltransferase (E2), and dihydrolipoamide dehydrogenase (E3). Additional proteins may also be present.
Identifier: GO:0045254
Synonyms: pyruvate dehydrogenase complex (lipoamide)
Parent terms: is a alpha-ketoacid dehydrogenase complex; is a acetyltransferase complex
Aspect: cellular component
Evidence codes: IBA biological aspect of ancestor; IEA electronic annotation; IMP mutant phenotype

Genes annotated directly (4):
- ANIA_09403 (pyruvate dehydrogenase (acetyl-transferring) subunit E1 beta): part of, IMP PMID:7028719; IBA; IEA
- ANIA_05162 (pyruvate dehydrogenase (acetyl-transferring) subunit E1 alpha pdhB): part of, IMP PMID:321417; IBA
- pdx1 (protein pdhX): part of, IBA; IEA
- ANIA_06708 (dihydrolipoyllysine-residue acetyltransferase pdhA): part of, IMP PMID:321417; IBA; IEA
